# Juvenile amyotrophic lateral sclerosis

Organism: Homo sapiens
Source: Orphanet rare diseases and associated genes

A rare motor neuron disease characterized by onset before 25 years of age of progressive upper and/or lower motor neuron degeneration, leading to bulbar and limb motor impairment, with marked clinical and genetic heterogeneity.

Associated genes (14):
- ALS2 (alsin Rho guanine nucleotide exchange factor ALS2): disease-causing germline mutation(s), PMID:23282280
- ATP13A2 (ATPase cation transporting 13A2): disease-causing germline mutation(s), PMID:30992063
- ERLIN1 (ER lipid raft associated 1): disease-causing germline mutation(s), PMID:29453415
- FUS (FUS DNA/RNA binding protein): disease-causing germline mutation(s), PMID:20579074 PMID:23046859 PMID:22248478
- GNE (glucosamine (UDP-N-acetyl)-2-epimerase/N-acetylmannosamine kinase): disease-causing germline mutation(s), PMID:29086072
- SIGMAR1 (sigma receptor chaperone 1): disease-causing germline mutation(s), PMID:21842496 PMID:24085347
- SORD (sorbitol dehydrogenase): disease-causing germline mutation(s), PMID:34751056
- SPG11 (SPG11 vesicle trafficking associated, spatacsin): disease-causing germline mutation(s), PMID:24085347 PMID:22154821 PMID:20110243
- SPTLC1 (serine palmitoyltransferase long chain base subunit 1): disease-causing germline mutation(s), PMID:34459874
- SPTLC2 (serine palmitoyltransferase long chain base subunit 2): disease-causing germline mutation(s), PMID:38041679 PMID:38041684
- SYNE1 (spectrin repeat containing nuclear envelope protein 1): disease-causing germline mutation(s), PMID:32870032 PMID:15106121 PMID:31957062
- TARDBP (TAR DNA binding protein): disease-causing germline mutation(s), PMID:33159016 PMID:36011394
- TRMT2B (tRNA methyltransferase 2B): disease-causing germline mutation(s), PMID:37874476
- UBQLN2 (ubiquilin 2): disease-causing germline mutation(s), PMID:21857683

Identifier: ORPHA:300605
Parent terms: is a Genetic motor neuron disease
